# negative regulation of chromosome segregation

Organism: Homo sapiens
Source: Harmonizome dataset GO Biological Process Annotations 2015
Set type: biological process

Any process that stops, prevents, or reduces the frequency, rate or extent of chromosome segregation, the process in which genetic material, in the form of chromosomes, is organized and then physically separated and apportioned to two or more sets. (Gene Ontology, GO_0051985)

Genes (37):
- CENPF (centromere protein F)
- WAPL (WAPL cohesin release factor)
- ATM (ATM serine/threonine kinase)
- CHTF18 (chromosome transmission fidelity factor 18)
- TPR (translocated promoter region, nuclear basket protein)
- UBE2D1 (ubiquitin conjugating enzyme E2 D1)
- ANAPC7 (anaphase promoting complex subunit 7)
- MAD2L1 (mitotic arrest deficient 2 like 1)
- PLK1 (polo like kinase 1)
- MAD2L2 (mitotic arrest deficient 2 like 2)
- STIL (STIL centriolar assembly protein)
- KLHL22 (kelch like family member 22)
- PSMG2 (proteasome assembly chaperone 2)
- ANAPC11 (anaphase promoting complex subunit 11)
- BUB3 (BUB3 mitotic checkpoint protein)
- UBE2C (ubiquitin conjugating enzyme E2 C)
- UBE2E1 (ubiquitin conjugating enzyme E2 E1)
- ANAPC2 (anaphase promoting complex subunit 2)
- CDC16 (cell division cycle 16)
- BUB1 (BUB1 mitotic checkpoint serine/threonine kinase)
- ANAPC10 (anaphase promoting complex subunit 10)
- CDC23 (cell division cycle 23)
- APC (APC regulator of Wnt signaling pathway)
- BUB1B (BUB1 mitotic checkpoint serine/threonine kinase B)
- TTK (TTK protein kinase)
- CDC26 (cell division cycle 26)
- ANAPC4 (anaphase promoting complex subunit 4)
- ANAPC5 (anaphase promoting complex subunit 5)
- ANAPC1 (anaphase promoting complex subunit 1)
- CSNK2A1 (casein kinase 2 alpha 1)
- ZNF207 (zinc finger protein 207)
- CDC20 (cell division cycle 20)
- MAD1L1 (mitotic arrest deficient 1 like 1)
- CDC27 (cell division cycle 27)
- TEX14 (testis expressed 14, intercellular bridge forming factor)
- ESPL1 (extra spindle pole bodies like 1, separase)
- CSNK2A2 (casein kinase 2 alpha 2)

Link: http://amigo.geneontology.org/amigo/term/GO:0051985
